# HALOPERIDOL

Organism: Homo sapiens
Source: Enrichr library DGIdb Drug Targets 2024
Set type: protein targets of a drug or compound
Resource: https://dgidb.org/

Genes (62):
ABCB5, AKAP13, ANKK1, ANPEP, AR, ARID5B, BDNF, CACNA1C, CAMK2G, COMT, CYP1A2, CYP2D6, CYP3A4, CYP3A43, DLG4, DPP6, DRD1, DRD2, DRD3, DRD4, DTNBP1, EIF2AK4, EPM2A, FAAH, GMNN,
GRIA1, GRIK4, GRIN1, GRIN2A, GRIN2B, HOMER1, HSPA4, HSPG2, HTR2A, HTR3A, HTR3E, IL1RN, KCNH2, LDLR, MAOB, MAPK14, MC4R, MTHFR, NKX6-1, NPY, NR4A1, NT5E, NTS, PLEKHA6, RGS2,
RTKN2, RYR1, SIGMAR1, SLC1A1, SLC2A4, SLC6A3, SLC6A5, TAC1, TOR1A, TP53, UGT2B7, ZIC4
